GAD Gene-Disease Associations
Organism: Homo sapiens
Source: Harmonizome
Gene-disease associations curated from genetic association studies

gyrate atrophy: OAT
  OMIM mapping by NeuroDevNet. [LS]. (Human Disease Ontology, DOID_1415)
myocardial infarction; plaque calcification: MGP
  disease cluster belonging to disease group cardiovascular (Genetic Association Database)
macular edema: IL6
hypersensitivity; hypersensitivity, immediate; rhinitis: TAP1, TAP2
  disease cluster belonging to disease group immune (Genetic Association Database)
cardiovascular diseases; intracranial hemorrhages; stroke: APOE
  disease cluster belonging to disease group cardiovascular (Genetic Association Database)
suicidal behavior in bipolar patients: AKT1
  disease cluster belonging to disease group psych (Genetic Association Database)
hemochromatosis; hepatitis b, chronic: HFE
  disease cluster belonging to disease group hematological (Genetic Association Database)
htl hydrolase: PON1
  disease cluster belonging to disease group metabolic (Genetic Association Database)
apparent beta-hexosaminidase a pseudodeficiency: HEXA
  disease cluster belonging to disease group other (Genetic Association Database)
hepatocellular carcinomas: MYC, TP53
  disease cluster belonging to disease group cancer (Genetic Association Database)
myasthenia gravis; thymoma: HLA-A, IL10
  disease cluster belonging to disease group immune (Genetic Association Database)
age and adiposity: ABCA1
  disease cluster belonging to disease group aging (Genetic Association Database)
hepatitis b; pregnancy complications, infectious: HLA-DRB1
  disease cluster belonging to disease group infection (Genetic Association Database)
atrophy; disorders: DRD1, DRD4, SLC6A3
  disease cluster belonging to disease group unknown (Genetic Association Database)
brain atrophy: PAX6
  Partial or complete wasting (loss) of brain tissue that was once present. (Human Phenotype Ontology, HP_0012444)
atrophy: APOE
leukocytosis; thrombocythemia, essential; thrombocytosis: JAK2
  disease cluster belonging to disease group unknown (Genetic Association Database)
von hippel-lindau type 2a: VHL
  disease cluster belonging to disease group cancer (Genetic Association Database)
glomerulosclerosis, focal segmental: ACTN4, APOL1, ENPEP, PLCE1, TRPC6
hypercholesterolemia; inflammation: IL6
  disease cluster belonging to disease group metabolic (Genetic Association Database)
isolated colobomas or colobomas associated: PAX2
  disease cluster belonging to disease group other (Genetic Association Database)
lipids; atherosclerosis: HMGCR
  disease cluster belonging to disease group metabolic (Genetic Association Database)
hypertension; metabolic syndrome x: ACE, AGT, AGTR1, GNB3
  disease cluster belonging to disease group cardiovascular (Genetic Association Database)
c4gene deletion: C4A
  disease cluster belonging to disease group hematological (Genetic Association Database)
cushing disease: GHR
  Cushing disease (CD) is the most common cause of endogenous Cushing syndrome (CS; see this term) and is due to pituitary chronic over-secretion of ACTH by a pituitary corticotroph adenoma. (Orphanet Rare Disease Ontology, Orphanet_96253)
transient myeloproliferative disorder: GATA1
  disease cluster belonging to disease group developmental (Genetic Association Database)
cocarcinogenesis; skin neoplasms; sunburn: XRCC1
  disease cluster belonging to disease group cancer (Genetic Association Database)
hiv-associated lipodystrophy syndrome: ADRB2, ADRB3, APOC3, FAS, MMP1, PPARG
osteoarthritis of the knee: COL2A1
  Knee osteoarthritis is a degenerative disease of the knee joint (Experimental Factor Ontology, EFO_0004616)
immunologically hyper-reactive form of onchocerciasis (sowda): IL13
  disease cluster belonging to disease group other (Genetic Association Database)
